Organism: Mus musculus
Source: miEAA, GO Annotations indirect mature

microRNAs (1):
- mmu-miR-223-3p

microRNA set: pantothenate transmembrane transport (GO:0015887)
